inorganic triphosphate phosphatase activity
Danio rerio, Gene Ontology annotations

Catalysis of the reaction: H2O + inorganic triphosphate = diphosphate + phosphate.

Identifier: GO:0050355
Synonyms: tripolyphosphatase activity
Parent terms: is a pyrophosphatase activity
Aspect: molecular function
Evidence codes: ISS sequence or structural similarity

Genes annotated directly (1):
- rngtt (RNA guanylyltransferase and 5'-phosphatase): enables, ISS
